Organism: Drosophila melanogaster
Source: Alliance of Genome Resources curated wild-type expression

Genes expressed here (3):
- lama (lamina ancestor): (third instar larval stage, in situ reporter) PMID:16242405
- Vsx1 (Visual system homeobox 1): (third instar larval stage, in situ reporter) PMID:18723351
- wor (worniu): (third instar larval stage, in situ reporter) PMID:18171686

Further genes annotated to more specific terms (5):
- CycB (Cyclin B)
- dup (double parked)
- gcm (glial cells missing)
- gcm2 (gcm2)
- geminin (geminin)

Structure: outer optic anlage neuroblast
A neuroblast that is located in the larval outer optic anlage and that will give rise the to neurons of the adult lamina and outer medulla. It develops from a neuroepithelial cell in the medial region of the outer optic anlage. Neuroblasts in the medial edge give rise to the outer medulla neurons, whereas neuroblasts at the lateral edge give rise to lamina neurons.
Identifier: FBbt:00007418
Synonyms: outer anlage neuroblast
Parent terms: is a optic neuroblast; part of larval outer optic anlage
Child terms with annotated genes: lamina forming neuroblast (5)
